Alphapapillomavirus 3 replication protein E1 (gene: E1)
Homo sapiens, Enrichr library Virus-Host PPI P-HIPSTer 2020

Set type: human proteins that interact, or are predicted to interact, with a virus or viral protein
Resource: http://phipster.org/

Genes (24):
APP ATM B2M BRCA1 ELAVL1 FN1 GRB2 LILRB1 MDM2 MSN NPM1 RAD23B SQSTM1 SRC STAT1 STAT3 SUMO1 TERF1 TERF2 TK1 TRIM28 UBC VCAM1 VCP
